uveal coloboma-cleft lip and palate-intellectual disability
Xenopus tropicalis, Alliance of Genome Resources disease annotations

A syndrome characterized by uveal coloboma and variable degrees of orofacial clefting, intellectual disability, and hearing impairment that has material basis in heterozygous mutation in YAP1 on 11q22.1.

Identifier: DOID:0111249
Synonyms: COB1; coloboma, cleft lip/palate and mental retardation syndrome; coloboma-microphthalmos syndrome; coloboma-microphthalmos syndrome associated with sensorineural hearing loss, hematuria, and cleft lip/palate; ocular coloboma with or without hearing impairment, cleft lip/palate, and/or impaired intellectual development; ocular coloboma with or without hearing impairment, cleft lip/palate, and/or mental retardation
Parent terms: is a autosomal dominant disease; is a sensorineural hearing loss; is a intellectual disability; is a coloboma; is a syndrome; is a cleft palate; is a Hearing Loss; is a cleft lip
Evidence codes: IEA electronic annotation

Associated genes (1):
- yap1 (Yes associated protein 1): implicated via orthology, IEA based on YAP1 (Hsa)
